GO term: RNA folding
Species: Arabidopsis thaliana
Database: Gene Ontology annotations
Description: The process of assisting in the covalent and noncovalent assembly of single or multimeric RNAs into the correct tertiary structure.
Identifier: GO:0034337
Parent terms: is a cellular process
Aspect: biological process
Evidence codes: IDA direct assay; IEA electronic annotation

Genes annotated directly (4):
- AT1G12800 (Nucleic acid-binding, OB-fold-like protein): acts upstream of or within, IDA PMID:26031782
- AT3G23700 (Nucleic acid-binding proteins superfamily): acts upstream of or within, IDA PMID:26513458
- AT3G53990 (Adenine nucleotide alpha hydrolases-like superfamily protein): acts upstream of or within, IDA PMID:29186920
- AT5G04600 (RNA-binding (RRM/RBD/RNP motifs) family protein): involved in, IDA PMID:37316549

Genes annotated directly: involved in, IEA (8):
- AT1G64370 (filaggrin-like protein)
- CSDP1 (cold shock domain protein 1)
- CSP3 (cold shock domain protein 3)
- GRP2 (glycine rich protein 2)
- GRP2B (glycine-rich protein 2B)
- GRP7 (cold, circadian rhythm, and rna binding 2)
- IMP4 (Ribosomal RNA processing Brix domain protein)
- PDE338 (Nucleic acid-binding proteins superfamily)
